Budd-Chiari syndrome
Danio rerio, Alliance of Genome Resources disease annotations

A hepatic vascular disease that is characterized by a spectrum of disease states, including anatomic abnormalities and hypercoagulable disorders, resulting in hepatic venous outflow occlusion.

Identifier: DOID:11512
Synonyms: BDCHS; Chiari's syndrome; Chiaris syndrome; Chiari syndrome; hepatic vein thrombosis; hepatic venous outflow obstruction
Parent terms: is a syndrome; is a hepatic vascular disease; is a Venous Thrombosis
Evidence codes: IEA electronic annotation

Associated genes (6):
- f5 (coagulation factor V): implicated via orthology, IEA based on F5 (Hsa)
- apoa1a (apolipoprotein A1a): marker via orthology, IEA based on APOA1 (Hsa)
- mthfr (methylenetetrahydrofolate reductase (NAD(P)H)): implicated via orthology, IEA based on MTHFR (Hsa)
- jak2b (Janus kinase 2b): implicated via orthology, IEA based on JAK2 (Hsa)
- jak2a (Janus kinase 2a): implicated via orthology, IEA based on JAK2 (Hsa)
- apoa1b (apolipoprotein A1b): marker via orthology, IEA based on APOA1 (Hsa)
